# CF IIAm complex (Cleavage factor IIAm complex)

Organism: Homo sapiens
Source: Harmonizome dataset CORUM Protein Complexes
Set type: protein complex
Association: protein-protein complex associations from curated complexes
Measurement: association by literature curation

Genes (16):
- PCF11 (PCF11 cleavage and polyadenylation factor subunit)
- CLP1 (cleavage factor polyribonucleotide kinase subunit 1)
- CAPRIN1 (cell cycle associated protein 1)
- MRE11 (MRE11 double strand break repair nuclease)
- SFPQ (splicing factor proline and glutamine rich)
- ERCC3 (ERCC excision repair 3, TFIIH core complex helicase subunit)
- CPSF7 (cleavage and polyadenylation specific factor 7)
- U2AF1 (U2 small nuclear RNA auxiliary factor 1)
- CPSF6 (cleavage and polyadenylation specific factor 6)
- GTF2H4 (general transcription factor IIH subunit 4)
- NUDT21 (nudix hydrolase 21)
- TJP1 (tight junction protein 1)
- DHX16 (DEAH-box helicase 16)
- PTBP1 (polypyrimidine tract binding protein 1)
- CPSF3 (cleavage and polyadenylation specific factor 3)
- U2AF2 (U2 small nuclear RNA auxiliary factor 2)

Link: http://mips.helmholtz-muenchen.de/genre/proj/corum/complexdetails.html?id=1141
